Compound: PD135773
Species: Homo sapiens
Database: Probes & Drugs

Targets (5):
- F10 (coagulation factor X): biochemical pActivity 4.0
- F2 (coagulation factor II, thrombin): biochemical pActivity 5.78
- PLAT (plasminogen activator, tissue type): biochemical pActivity 5.37
- PLAU (plasminogen activator, urokinase): covalent; biochemical pActivity 8.24
- PLG (plasminogen): biochemical pActivity 5.77
